Joubert syndrome
Homo sapiens, Enrichr library Jensen DISEASES

Set type: genes associated with a disease
Resource: http://diseases.jensenlab.org/

Genes (9):
AHI1, ARL13B, CC2D2A, CEP290, INPP5E, NPHP1, OFD1, TMEM216, TMEM67
